Organism: Homo sapiens
Source: ChEA3 tissue library, cervix
Content: genes co-expressed with the factor in samples of this tissue

Co-expressed genes (300):
MTCYBP23, GLULP3, CRISP2, CAPSL, AGR3, CTC-512J14.5, DYNLRB2, SPAG17, RP5-935K16.2, RPL7AP33, GOLGA6L1, ECT2L, UBXN10, PPP1R42, PIGFP2, PRDM16, FHP1, S100A7, DUXAP7, CIMAP3, SNTN, GJD4, RP11-548H18.2, IL19, FRMD7,
TAF1L, KY, ROPN1L, KCNA2, ERP27, SETP9, CFAP210, SERPINB11, CSNK1A1L, MTND3P12, SH2D1B, LRRIQ1, CEACAM7, AMER2, SUB1P1, FAM216B, RP11-51L5.3, SCGB2A1, HCAR3, MYL6P4, RPS3AP32, RP11-385J1.3, RPS4XP21, ZBBX, CIMIP1,
BTNL3, SCGB1D4, RP11-317G22.2, CCL15-CCL14, CCL1, AMY1C, CH17-262O2.2, RP5-1025A1.2, PCMTD1P1, MTND6P20, KATNBL1P1, CTD-2213F21.1, RP11-676B18.2, STOML3, AC104651.3, AC005094.2, RP11-142L4.2, MS4A8, SCB-64M4.1, RPL37P6, SPAG6, ATP5PDP3, RP11-644F5.15, RP11-318G8.2, AC114755.3,
CFAP144, RPL31P28, RP11-111F16.2, RP11-212F11.1, CFAP95, CTD-3131K8.1, RPL30P15, SPMIP6, RPL31P1, DEUP1, CD247, RP11-28P17.3, MORN5, RPL36AP21, RPL31P35, SLC17A3, RP11-603B24.1, RP11-284B18.3, ELOCP29, ATP8A2P3, COPS8P2, RP11-76H14.2, CD200R1L, FAM204CP, XKR3,
PHF2P2, VPS26AP1, MROH9, RP11-325O24.2, RP11-548N1.1, RP3-403A15.1, RP4-781L3.1, RP1-146I3.1, TEKT1, CLC, CIMIP6, CTC-232P5.4, BEX5, RP11-23E10.4, EEF1GP4, CTA-242H14.1, FAM81B, RP11-325E14.2, NMNAT1P3, TMPRSS11F, RP11-420K14.6, RP1-7G5.5, NIPSNAP3B, PLEKHG7, RP11-420J11.1,
RPS3P7, AC079834.1, MTND5P2, NPM1P31, RP11-159F24.2, RP11-798G7.4, RP11-298C3.2, SPMIP11, AC010412.1, AC022405.1, RP11-995C19.2, RPL9P7, NPM1P34, RP11-454H13.1, FAM177B, HNRNPA1P15, AC007790.4, AC067945.3, RP11-1084A12.1, RP11-225N10.3, EEF1B2P2, C6orf118, RPS4XP8, HMGB1P10, CAPNS2,
RSPH1, DUX4L50, RP11-272L13.4, DNAJA1P3, CTD-2013N17.1, RP11-52I18.1, RP11-1099M24.8, HCAR2, NTN5, TMEM232, CTD-2562G15.2, CFAP73, POM121L6P, CABCOCO1, CFAP61, BRI3BPP1, SPATA2P1, TBX19, GMPSP1, AZGP1, RLN1, SDR16C6P, LRRC70, SLED1, CXCL17,
LRRC37A11P, TAGAP, CD244, RPL4P2, GLT1D1, CFAP43, IFNW1, POU2AF2, LYG2, NT5DC4, EEF1B2P3, RP11-410L14.1, DIO1, FRG1JP, TMPRSS11B, KCNRG, UTS2, RP11-606M12.1, C5orf58, FOXI3, NPM1P33, NME5, CTD-3092A11.1, RBMY2FP, RNF130,
ANKRD55, CCDC190, CLEC1B, DYNLT5, CTA-963H5.5, RP13-228J13.5, AC009060.2, RP11-126M14.1, RPS23P9, VNN2, ZNF223, RP11-34E5.4, CSF2RB, MTCO2P12, RPL23AP72, DEFA4, KIR2DS1, KCTD9P3, RPL26P34, OFD1P15Y, RPL36P20, RP11-341D18.6, OR9A4, RPL18AP14, CISD1P1,
C1orf87, RPL17P45, MTCYBP22, ADORA3, LPO, RP1-27O5.3, TOMM20P2, PIP, GPX6, HMGB1P17, RPL7P2, PMM2P1, RP11-155G14.1, COX6B1P3, RP3-329A5.1, PROK2, CEACAM4, MMEL1, RPS3AP14, RP11-793K1.1, C11orf52, CPN1, RP11-59H7.1, IL20, RP11-449H3.2,
TNNT3, RP11-234N17.1, C12orf56, AL049794.1, RP11-558F24.2, SPRR2B, RP11-320A16.1, AP000797.1, PHACTR1, KLF2P2, HSPE1P6, ARHGAP9, RP11-290L7.3, RP11-379B18.1, RP4-612B18.1, RP11-428L21.2, RPS7P5, MS4A3, ITLN1, RPL23AP83, RPL7P27, EBF2, RP1-102G20.2, CFAP65, ATP5PDP1,
NPM1P41, RP11-227H15.7, CFAP300, IQCK, RP11-151H2.3, AC104076.2, HNRNPA3P4, RP1-22N22.1, RP11-463H24.1, PSMA6P1, BLACE, BCLAF1P1, ARMC3, CIB3, RP11-389O22.5, SEZ6L, UNC93B6, RP3-521E19.3, MTCO2P2, SKAP1, RP11-289K10.1, CXCR1, FABP6, QPCT, RPL30P4

Transcription factor: ZIC1 (Zic family zinc finger 1)
